MYC 22102868 ChIP-Seq BL Human
Homo sapiens, Enrichr library ChEA 2022

Study: PMID:22102868
Set type: target genes near binding peaks of a transcription factor in ChIP experiments
Resource: https://maayanlab.cloud/chea3/

Genes (569):
ABHD6, ABI3, ACBD5, ACSF3, ACTL8, ACY1, ACY3, ADAR, ADCY3, ADCY7, ADIPOR2, ADK, ADNP, ADORA2A, AHSA1, AKAP8, AKAP8L, ALDH3B2, AMN, ANKLE1, ANKRD23, ANKRD28, ANKRD60, ANP32A, ANP32B,
AP1M2, AP3M2, AP4M1, ARFGAP2, ARID1A, ARID2, ARID3A, ARIH1, ARPC1B, ARPC5L, ARRDC2, ASB2, ATG16L2, ATP2A2, ATXN2L, AUTS2, AZIN1, BACH1, BAP1, BAZ1A, BCAS4, BCL11A, BCL7A, BCOR, BEND3,
BEND4, BICD1, BICD2, BID, BLNK, BMF, BOD1, BRIX1, BTF3, CABIN1, CACYBP, CALCOCO1, CALD1, CALM2, CALML6, CALR, CAMK1D, CAPN10, CAPNS1, CAPRIN1, CBFA2T3, CBFB, CBX6, CCDC69, CCDC88C,
CCDC97, CCM2, CD164, CD22, CD79B, CDC25A, CDCA4, CDK10, CDT1, CENPM, CHAC1, CHD2, CHD3, CHID1, CHRAC1, CIITA, CIRBP, CLCN4, CLEC16A, CLN6, CLPTM1L, CNBP, CNOT8, CORO1A, CORO2B,
COTL1, COXFA4L2, CSK, CSRNP1, CTCF, CTDSP1, CUL1, CUX1, CXXC5, CYBA, CYC1, DALRD3, DAZAP1, DCAF11, DCAF13, DCAF17, DCAF5, DCAKD, DCLRE1C, DCP1B, DDIT4, DDX19A, DGKD, DHRS12, DIDO1,
DIS3L, DNAJA2, DNAJB12, DNAJC10, DPYSL2, DTX1, DUSP28, E2F1, E2F3, E2F5, EBF1, EDC4, EEA1, EEF2, EFNA3, EGLN2, EGR1, EIF2B5, EIF4A1, EIF5B, ELOVL6, EML2, EMP3, ENG, EPB41,
EPS15L1, ERCC1, ERH, ESD, ESPNL, ESR2, ESRRA, ETS1, ETV6, EXOSC2, FAM163B, FAM78A, FAR1, FASN, FBXO31, FCRLB, FERMT3, FHIT, FKBP2, FKBP5, FLI1, FNBP4, FOXK2, FOXN2, FOXO3,
FTL, GALK1, GALNT14, GAPDH, GATAD2A, GDF15, GDI2, GINS3, GLCCI1, GLI1, GLIS2, GNA13, GNAZ, GNB1, GOLIM4, GORASP2, GOT2, GPCPD1, GPI, GPR17, GPR68, GRID1, GRINA, GRSF1, GTF2I,
HDAC7, HES1, HIVEP2, HLA-DOA, HMGA1, HMGN4, HNRNPAB, HNRNPD, HNRNPF, HNRNPL, HP1BP3, HPDL, HSP90AB1, HSPA8, HSPE1, ICAM1, ICAM2, ID1, IGF2BP1, IGF2BP3, IL21R, ILDR1, ILF3, INSR, IPMK,
IPO7, IQSEC1, IRF2BP2, IRS1, IVNS1ABP, JTB, JUNB, KDM2B, KDM4B, KDM6B, KHSRP, KIF2A, KLF10, KLF12, KLF13, KLF16, KLHDC4, KPNA2, KPNB1, KREMEN2, LAPTM5, LASP1, LDB1, LEF1, LIG3,
LIG4, LIMD2, LIME1, LIMK1, LMAN1L, LMNB1, LMNB2, LRFN4, LRIG1, LRRC34, LRRC8D, LRRFIP1, LSM14A, LSM14B, LUC7L2, LY9, LYL1, LYPLA1, LYRM7, MAD1L1, MAD2L1BP, MAP2K3, MAT2A, MAZ, MBLAC2,
MBTPS1, MCFD2, MEF2D, MEIS2, MEMO1, MEX3C, MFNG, MGA, MKLN1, MLLT6, MMP23B, MNT, MPG, MPND, MRPL34, MRPL36, MRPL48, MTMR4, MYBL2, MYCBP2, MYH9, MYL6B, MYNN, NAA40, NAP1L1,
NBEAL2, NCOR2, NDUFV2, NEIL1, NEK6, NFATC1, NFATC2, NFATC3, NFKB2, NFKBIA, NFRKB, NFX1, NINJ1, NIPA2, NPHP4, NPM1, NR1D1, NR4A3, NRN1, NT5M, NUMBL, NUP210, OAZ1, ODC1, OR1D5,
ORAI1, ORAI2, PA2G4, PABPC1, PARK7, PATZ1, PAX5, PCBD2, PCK2, PDCD7, PDE4A, PDE8A, PER1, PFN1, PGPEP1L, PHPT1, PIGX, PIK3AP1, PIK3C2B, PIM3, PISD, PITPNC1, PLCG2, PMF1, PMVK,
POLR1D, POLR2H, POU2F2, PPARGC1B, PPCDC, PPIA, PPIF, PPIL1, PPM1A, PPP1R9B, PPP2R5C, PPP5C, PRCC, PRDM2, PRR7, PTBP1, PTDSS2, PTGES3, PTMA, PTPN7, PTPRA, PUS1, PUS7, QSER1, QSOX2,
RAB11A, RAB21, RAB35, RAB40C, RAB8A, RAD23B, RAI1, RALY, RAN, RASGRP2, RASSF1, RASSF2, RBM38, RCBTB2, RFTN1, RFX7, RGS10, RGS14, RGS16, RHBDF2, RHOF, RHOH, RILPL2, RIMS3, RINL,
RNF121, RNF138, RNF166, RNF168, RNF187, RNF44, RPL19, RPRD2, RPS12, RPS14, RPS19BP1, S1PR2, SBNO1, SCAMP4, SCARB1, SCYL1, SEC13, SEC24D, SEH1L, SELPLG, SERBP1, SETD7, SFPQ, SFT2D3, SH2B2,
SIK1, SLC17A9, SLC1A5, SLC25A19, SLC25A22, SLC25A36, SLC25A38, SLC25A39, SLC29A1, SLC2A1, SLC33A2, SLC35E1, SLC38A2, SLC39A13, SLC39A3, SLC43A1, SLC43A3, SLC6A6, SLC6A9, SLC9A1, SMAD2, SMAD3, SMAD7, SMARCA4, SMARCC1,
SNX22, SNX32, SON, SOX12, SPAG4, SPIB, SREBF1, SRM, SSBP4, ST14, STAG1, STAT6, STIP1, STT3A, SYF2, SYK, SYNCRIP, SYNGAP1, SYVN1, TAF1C, TARBP1, TBC1D14, TBC1D22A, TBL1XR1, TCF25,
TCF3, TERT, TESK1, TEX19, TFAP4, TGDS, TGFB1, TGFBRAP1, THAP9, TIAL1, TLE3, TLR9, TMC8, TMED10, TMEM123, TMEM161A, TMEM198, TMEM39A, TNFRSF13C, TNFRSF14, TNIP2, TNPO2, TOB2, TOLLIP, TPCN1,
TRABD, TRAF3IP2, TRAF4, TREX1, TRIB1, TRIB3, TRIM14, TRIM41, TRMU, TSNARE1, TSSC4, TUBA1B, TUBA1C, TUBB, TUBB2B, TUBB3, TUT1, TXNRD2, TYSND1, UBE2N, UBR4, UBTF, UCP2, UFSP1, UNC93B1,
USP15, USP22, USP3, USP6NL, USPL1, VOPP1, VPS37B, WBP2, WBP4, WNT10A, XPO1, XPO6, XPOT, XYLT1, YBX1, ZBTB10, ZBTB7A, ZBTB7B, ZC3H10, ZC3H3, ZC3H4, ZC3H6, ZC3H7B, ZCCHC2, ZCCHC3,
ZDHHC14, ZFP36, ZFP36L2, ZFPM1, ZHX2, ZNF236, ZNF250, ZNF282, ZNF337, ZNF367, ZNF395, ZNF425, ZNF524, ZNF639, ZNF696, ZNF736, ZNF787, ZNF804A, ZNF860
